Disease: brucellosis
Species: Homo sapiens
Database: Rat Genome Database disease ontology annotations
Description: A primary bacterial infectious disease that is caused by the bacteria of the genus Brucella, when humans come in contact with contaminated animals or animal products or ingestion of infected food products. The disease has symptom fever, has symptom sweat, has symptom headache, has symptom back pain, has symptom physical weakness, has symptom joint pain and has symptom fatigue.
Identifier: DOID:11077
Synonyms: brucelloses; Cyprus fever; Cyprus fevers; Malta fever; Maltese fever; pulmonary brucelloses
Parent terms: is a primary bacterial infectious disease; is a Gram-Negative Bacterial Infections
Evidence codes: EXP inferred from experiment; IAGP association of genotype and phenotype; IEP expression pattern; ISO sequence orthology

Genes annotated directly (7):
- CXCL8 (C-X-C motif chemokine ligand 8): susceptibility, IAGP PMID:24076593
- STING1 (stimulator of interferon response cGAMP interactor 1): ISO PMID:29203515; ISO PMID:30894428
- PRDX5 (peroxiredoxin 5): ISO PMID:31196623
- CD163 (CD163 molecule): treatment, IEP PMID:32069255
- IFNG (interferon gamma): treatment, IEP PMID:27916101
- NPC1 (NPC intracellular cholesterol transporter 1): EXP from CTD PMID:12183525
- PDE4A (phosphodiesterase 4A): ISO PMID:17397885
